Relations of Homo sapiens APLP2 in curated interaction databases, through Pathway Commons

APLP2 interacts with AHSA1 (BioGRID) [PMID 35271311]; AKT1 (HPRD) [PMID 10490823]; APBA2 (IntAct) [PMID 31413325]; APBA3 (IntAct/BioGRID) [PMID 26948053, 28514442, 33961781]; APBB1 (IntAct/BioGRID/HPRD) [PMID 8855266, 8894693, 9461550, 10081969, 28514442, 33961781]; APBB2 (IntAct/BioGRID/HPRD) [PMID 8071334, 8855266, 26186194, 28514442, 33961781]; APBB3 (IntAct/BioGRID/HPRD) [PMID 9461550, 10081969, 28514442, 33961781]; APLP1 (IntAct/DIP) [PMID 16193067, 17709753]; APOD (BioGRID) [PMID 33961781]; APOE (IntAct) [PMID 32814053]; APP (IntAct/DIP) [PMID 16193067, 17709753, 32814053]; B3GAT1 (BioGRID) [PMID 34079125]; B3GNT2 (BioGRID) [PMID 33961781]; BAG6 (BioGRID) [PMID 22641691]; BCAN (IntAct) [PMID 32814053]; BIRC3 (BioGRID) [PMID 30948266]; BLMH (IntAct) [PMID 32814053]; BRCA1 (BioGRID) [PMID 11746496]; BRICD5 (BioGRID) [PMID 33961781]; BTNL2 (BioGRID) [PMID 33961781]; CA9 (BioGRID) [PMID 28692057]; CD1E (BioGRID) [PMID 33961781]; CD81 (IntAct) [PMID 32900848]; CDK1 (BioGRID/HPRD) [PMID 9109675, 11101689]; CFC1 (BioGRID) [PMID 33961781].
APLP2 interacts with CFTR (IntAct) [PMID 36012204]; CHST8 (BioGRID) [PMID 33961781]; CLEC18A (BioGRID) [PMID 33961781]; CLEC2B (BioGRID) [PMID 33961781]; CSTL1 (BioGRID) [PMID 33961781]; CUL3 (BioGRID) [PMID 35563538]; DAB1 (BioGRID/HPRD) [PMID 10460257]; DAB2 (BioGRID) [PMID 11247302]; DEDD (IntAct/BioGRID) [PMID 20195357]; DISC1 (IntAct/BioGRID) [PMID 29961565]; DKKL1 (IntAct/BioGRID) [PMID 28514442, 33961781]; DUSP5 (BioGRID) [PMID 33961781]; EDN3 (BioGRID) [PMID 33961781]; ELAVL1 (BioGRID) [PMID 19322201]; ELSPBP1 (BioGRID) [PMID 33961781]; ERP44 (IntAct) [PMID 32814053]; ESR1 (IntAct/BioGRID) [PMID 31527615]; ETS1 (IntAct/BioGRID) [PMID 20195357]; EXTL3 (BioGRID) [PMID 33961781]; FCGRT (IntAct/BioGRID) [PMID 28514442, 33961781]; FMR1 (IntAct) [PMID 32814053]; FYN (IntAct) [PMID 32814053]; GFAP (IntAct) [PMID 32814053]; GINM1 (BioGRID) [PMID 33961781]; GNAO1 (BioGRID) [PMID 11101689].
APLP2 interacts with GRIN1 (BioGRID) [PMID 25683482]; GRIN2A (BioGRID) [PMID 25683482]; GRIN2B (BioGRID) [PMID 25683482]; GXYLT1 (BioGRID) [PMID 33961781]; H1-2 (IntAct/BioGRID) [PMID 30021884]; HDAC5 (BioGRID) [PMID 21081666]; HGS (BioGRID) [PMID 19019082]; HLA-A (HPRD) [PMID 19184004]; HPSE2 (BioGRID) [PMID 33961781]; HRAS (IntAct) [PMID 30194290]; JUN (IntAct/BioGRID) [PMID 20195357, 20936779]; JUNB (IntAct/BioGRID) [PMID 20195357]; KAT5 (BioGRID) [PMID 14699153]; KLK15 (BioGRID) [PMID 33961781]; KLK2 (IntAct/BioGRID) [PMID 26186194, 28514442, 33961781]; KRAS (IntAct/BioGRID) [PMID 30194290, 30639242]; LGALS7 (BioGRID) [PMID 33961781]; LGALS7B (BioGRID) [PMID 33961781]; LMBR1L (BioGRID) [PMID 31073040]; LRP8 (IntAct) [PMID 32814053]; LYPD4 (BioGRID) [PMID 33961781]; MAPK8 (BioGRID) [PMID 12917434]; MARCHF3 (BioGRID) [PMID 32614325]; MARK4 (IntAct) [PMID 32814053]; MED12 (IntAct) [PMID 21293490].
APLP2 interacts with MED4 (IntAct) [PMID 21293490]; MRAP2 (BioGRID) [PMID 33961781]; NCR3 (BioGRID) [PMID 33961781]; NFKB1 (IntAct) [PMID 20195357]; NKTR (IntAct/BioGRID) [PMID 27173435]; NOG (BioGRID) [PMID 33961781]; NONO (BioGRID) [PMID 31815296]; NPPB (BioGRID) [PMID 33961781]; NRAS (IntAct/BioGRID) [PMID 30194290]; NRSN1 (BioGRID) [PMID 33961781]; NSG2 (BioGRID) [PMID 33961781]; PHF14 (BioGRID) [PMID 35831314]; PIK3CA (HPRD) [PMID 10490823]; PRG2 (BioGRID) [PMID 33961781]; PRKCA (IntAct/BioGRID/HPRD) [PMID 9109675, 11101689, 32814053]; PRNP (HPRD) [PMID 15146195]; PROK2 (BioGRID) [PMID 33961781]; PSME3 (BioGRID) [PMID 35271311]; PTPN1 (IntAct/BioGRID) [PMID 27880917]; PTPN2 (IntAct/BioGRID) [PMID 27880917, 28675297]; PYHIN1 (BioGRID) [PMID 28077445]; RNF128 (BioGRID) [PMID 32614325]; RPL26 (IntAct/BioGRID) [PMID 21988832]; RPS6KB1 (IntAct) [PMID 32814053]; RYK (BioGRID) [PMID 21875946].
APLP2 interacts with S100B (IntAct) [PMID 32814053]; SDF2L1 (BioGRID) [PMID 33961781]; SEC61B (BioGRID) [PMID 34079125]; SFN (BioGRID) [PMID 15778465]; SFTPC (BioGRID) [PMID 33961781]; SGCA (BioGRID) [PMID 33961781]; SIAH1 (IntAct) [PMID 32814053]; SIRPD (BioGRID) [PMID 33961781]; SLC13A1 (BioGRID) [PMID 18407958]; SMAD3 (IntAct) [PMID 32814053]; SPON1 (IntAct) [PMID 14983046]; ST14 (BioGRID) [PMID 33961781]; STX4 (BioGRID) [PMID 34079125]; STX5 (IntAct) [PMID 32814053]; SYDE1 (BioGRID) [PMID 33961781]; SYK (IntAct) [PMID 32814053]; TCOF1 (IntAct) [PMID 32814053]; TGOLN2 (BioGRID) [PMID 35696571]; TM2D1 (IntAct) [PMID 32814053]; TMEM106A (BioGRID) [PMID 33961781]; TMEM43 (BioGRID) [PMID 33961781]; TMEM74 (BioGRID) [PMID 33961781]; TRIM25 (BioGRID) [PMID 29117863]; TRIM67 (BioGRID) [PMID 36215168]; UGT1A4 (BioGRID) [PMID 33961781].
APLP2 interacts with UGT1A7 (BioGRID) [PMID 33961781]; UGT3A1 (BioGRID) [PMID 33961781]; UTP14A (IntAct) [PMID 32814053]; VAV1 (IntAct/BioGRID) [PMID 28514442, 33961781]; VKORC1 (BioGRID) [PMID 21103663]; ZNF512B (BIND/IntAct/BioGRID) [PMID 15231748]; ZRANB1 (BioGRID) [PMID 35944360].